Organism: Danio rerio
Source: Gene Ontology annotations
Aspect: molecular function
Evidence codes: EXP inferred from experiment; IBA biological aspect of ancestor; IEA electronic annotation; ISS sequence or structural similarity

Genes annotated directly (2):
- abcc4 (ATP binding cassette subfamily C member 4 (PEL blood group)): enables, IEA
- cftr (CF transmembrane conductance regulator): enables, EXP PMID:27912062; IEA; ISS; IBA

GO term: intracellularly ATP-gated chloride channel activity
Enables passage of a chloride ion through a transmembrane channel that opens when ATP is bound by the channel complex or one of its constituent parts on the intracellular side of the plasma membrane.
Identifier: GO:0005260
Synonyms: CFTR
Parent terms: is a chloride channel activity; is a ligand-gated monoatomic anion channel activity; is a intracellularly ATP-gated ion channel activity; is a polypeptide conformation or assembly isomerase activity
